Organism: Drosophila melanogaster
Source: Alliance of Genome Resources disease annotations
Evidence codes: IEA electronic annotation

Associated genes (2):
- Npc1b: implicated via orthology, IEA based on NCR1 (Sce), NPC1 (Hsa), Npc1 (Mmu)
- Npc1a: implicated, CEA (Npc1a<1>) PMID:18579730; CEA (P{?EPgy2}Npc1a<14A>) PMID:16079224; CEA (P{?EPgy2}Npc1a<25A>) PMID:16079224; 5 more | implicated via orthology, IEA based on NCR1 (Sce), NPC1 (Hsa), Npc1 (Mmu)

Disease: Niemann-Pick disease type C1
A Niemann-Pick disease that has material basis in an autosomal recessive mutation of the NPC1 gene on chromosome 18q11.2.
Identifier: DOID:0070113
Synonyms: Neurovisceral Storage Disease with Vertical Supranuclear Ophthalmoplegia; Niemann Pick Disease, Chronic Neuronopathic Form; Niemann Pick disease, Subacute Juvenile Form; Niemann-Pick disease type C1, adult form; Niemann-Pick disease type C1, juvenile form; Niemann-Pick disease with cholesterol esterification block
Parent terms: is a Niemann-Pick disease
